response to UV-B
Canis lupus familiaris, Gene Ontology annotations

Any process that results in a change in state or activity of a cell or an organism (in terms of movement, secretion, enzyme production, gene expression, etc.) as a result of a UV-B radiation stimulus. UV-B radiation (UV-B light) spans the wavelengths 280 to 315 nm.

Identifier: GO:0010224
Synonyms: response to medium wave ultraviolet light stimulus; response to medium wave ultraviolet radiation stimulus; response to UV-B light stimulus; response to UV-B radiation stimulus; response to UVB light stimulus; response to UVB radiation stimulus
Parent terms: is a response to UV
Child terms with annotated genes: cellular response to UV-B (6)
Aspect: biological process
Evidence codes: IEA electronic annotation

Genes annotated directly (3):
- RELA (RELA proto-oncogene, NF-kB subunit): involved in, IEA
- IL12A (interleukin 12A): involved in, IEA
- IL12B (interleukin 12B): involved in, IEA

Further genes annotated to more specific terms (6):
- STK11 (serine/threonine kinase 11)
- NLRP1 (NLR family pyrin domain containing 1)
- DSG1 (desmoglein 1)
- MAP3K20 (mitogen-activated protein kinase kinase kinase 20)
- CRIP1 (cysteine rich protein 1)
- MFAP4 (microfibril associated protein 4)
